Disease: congenital adrenal hyperplasia
Species: Homo sapiens
Database: Alliance of Genome Resources disease annotations
Description: A steroid inherited metabolic disorder that is characterized by adrenal insufficiency and variable degrees of hyper or hypo androgyny manifestations resulting from steroidogenic enzyme deficiency.
Identifier: DOID:0050811
Synonyms: adrenal hypoplasia congenita; congenital adrenal hyperplasias
Parent terms: is a physical disorder; is a steroid inherited metabolic disorder; is a Adrenogenital Syndrome; is a adrenal gland disease
Evidence codes: IAGP association of genotype and phenotype; IEA electronic annotation; IEP expression pattern

Associated genes (12):
- CYP11A1 (cytochrome P450 family 11 subfamily A member 1): implicated, IAGP PMID:12161514
- CYP11B1 (cytochrome P450 family 11 subfamily B member 1): implicated via orthology, IEA based on Cyp11b1 (Mmu), cyp11c1 (Dre) | implicated, IAGP PMID:8964882; IAGP PMID:1430088; IAGP
- CYP11B2 (cytochrome P450 family 11 subfamily B member 2): implicated via orthology, IEA based on Cyp11b1 (Mmu), cyp11c1 (Dre)
- CYP17A1 (cytochrome P450 family 17 subfamily A member 1): implicated, IAGP PMID:2026124; IAGP
- CYP21A2 (cytochrome P450 family 21 subfamily A member 2): implicated via orthology, IEA based on cyp21a2 (Dre) | implicated, IAGP PMID:12930931; IAGP
- HSD3B2 (hydroxy-delta-5-steroid dehydrogenase, 3 beta- and steroid delta-isomerase 2): implicated, IAGP
- IGFALS (insulin like growth factor binding protein acid labile subunit): marker, IEP PMID:21636299
- IGFBP3 (insulin like growth factor binding protein 3): marker, IEP PMID:21636299
- POLE (DNA polymerase epsilon, catalytic subunit): implicated, IAGP
- POR (cytochrome p450 oxidoreductase): implicated, IAGP PMID:17505056
- REN (renin): marker, IEP PMID:31505456
- STAR (steroidogenic acute regulatory protein): implicated via orthology, IEA based on Star (Mmu) | implicated, IAGP; IAGP PMID:8634702
